GO term: regulation of hemoglobin biosynthetic process
Species: Mus musculus
Database: Gene Ontology annotations
Description: Any process that modulates the frequency, rate or extent of the chemical reactions and pathways resulting in the formation of hemoglobin, an oxygen carrying, conjugated protein containing four heme groups and globin.
Identifier: GO:0046984
Synonyms: regulation of haemoglobin biosynthesis; regulation of haemoglobin biosynthetic process; regulation of hemoglobin anabolism; regulation of hemoglobin biosynthesis; regulation of hemoglobin formation; regulation of hemoglobin synthesis
Parent terms: is a regulation of macromolecule biosynthetic process; is a regulation of protein metabolic process
Regulates: regulates hemoglobin biosynthetic process
Child terms with annotated genes: positive regulation of hemoglobin biosynthetic process (5); negative regulation of hemoglobin biosynthetic process (1)
Aspect: biological process
Evidence codes: IGI genetic interaction

Genes annotated directly (2):
- Eif2ak1 (eukaryotic translation initiation factor 2 alpha kinase 1): acts upstream of or within, IGI with Fech PMID:15931390
- Fech (ferrochelatase): acts upstream of or within, IGI with Eif2ak1 PMID:15931390

Further genes annotated to more specific terms (5):
- Ldb1 (LIM domain binding 1)
- Klf4 (Kruppel-like transcription factor 4 (gut))
- Slc25a37 (solute carrier family 25, member 37)
- Slc6a9 (solute carrier family 6 (neurotransmitter transporter, glycine), member 9)
- Abcb10 (ATP-binding cassette, sub-family B member 10)
